negative regulation of receptor signaling pathway via JAK-STAT
Homo sapiens, miEAA, miRPathDB GO Biological process mature

microRNAs (2):
hsa-miR-125b-5p, hsa-miR-29b-1-5p
